# hereditary spastic paraplegia 82

Organism: Caenorhabditis elegans
Source: Alliance of Genome Resources disease annotations
Evidence codes: IEA electronic annotation

A hereditary spastic paraplegia characterized by onset in infancy of global developmental delay, significant motor impairment, and progressive spasticity mainly affecting the lower limbs that has material basis in homozygous or compound heterozygous mutation in the PCYT2 gene on chromosome 17q25.3.

Associated genes (2):
- pcyt-2.1 (IstB_IS21 domain-containing protein;ethanolamine-phosphate cytidylyltransferase;uncharacterized protein): implicated via orthology, IEA based on PCYT2 (Hsa)
- pcyt-2.2 (ethanolamine-phosphate cytidylyltransferase): implicated via orthology, IEA based on PCYT2 (Hsa)

Identifier: DOID:0112343
Synonyms: spastic paraplegia 82 autosomal recessive; SPG82
Parent terms: is a autosomal recessive disease; is a hereditary spastic paraplegia
